Indirubin-3'-monoxime
Homo sapiens, Probes & Drugs

Targets (23):
- CDK5 (cyclin dependent kinase 5): biochemical pActivity 7.0
- CDK5R1 (cyclin dependent kinase 5 regulatory subunit 1): biochemical pActivity 7.0
- CDK4 (cyclin dependent kinase 4): biochemical pActivity 5.48
- AURKB (aurora kinase B): inhibitor
- AURKA (aurora kinase A): inhibitor
- IGF1R (insulin like growth factor 1 receptor): biochemical pActivity 5.28
- AHR (aryl hydrocarbon receptor): agonist
- SGK1 (serum/glucocorticoid regulated kinase 1): biochemical pActivity 6.42
- CCNA2 (cyclin A2): biochemical pActivity 6.3
- GSK3B (glycogen synthase kinase 3 beta): biochemical pActivity 6.72; cellular pActivity 7.66
- CDK2 (cyclin dependent kinase 2): biochemical pActivity 6.3
- FLT3 (fms related receptor tyrosine kinase 3): biochemical pActivity 7.05
- STK17B (serine/threonine kinase 17b): biochemical pActivity 6.15
- LCK (LCK proto-oncogene, Src family tyrosine kinase): biochemical pActivity 6.52
- TLK2 (tousled like kinase 2): biochemical pActivity 6.36
- AURKC (aurora kinase C): inhibitor
- GSK3-BETA: biochemical pActivity 7.66
- RPS6KA1 (ribosomal protein S6 kinase A1): biochemical pActivity 7.0
- FGFR1 (fibroblast growth factor receptor 1): biochemical pActivity 5.6
- HDAC6 (histone deacetylase 6): biochemical pActivity 6.42
- CDK1 (cyclin dependent kinase 1): binding agent
- GSK3A (glycogen synthase kinase 3 alpha): biochemical pActivity 7.66
- CCND1 (cyclin D1): biochemical pActivity 5.48
